# Response to metal ions

Organism: Rattus norvegicus
Source: Reactome, Enrichment Map gene sets
Note: members projected from human orthologs

Genes (2):
- Mt2 (metallothionein 2)
- Mt3 (metallothionein 3)

Identifier: 10186537
